GO term: positive regulation of post-transcriptional gene silencing by RNA
Species: Drosophila melanogaster
Database: Gene Ontology annotations
Description: Any process that activates or increases the frequency, rate or extent of post-transcriptional gene silencing by RNA.
Identifier: GO:1900370
Synonyms: activation of RNAi; positive regulation of PTGS; positive regulation of RNA interference; positive regulation of RNAi; up regulation of RNA interference; up regulation of RNAi
Parent terms: is a positive regulation of post-transcriptional gene silencing; is a regulation of post-transcriptional gene silencing by regulatory ncRNA
Regulates: positively regulates regulatory ncRNA-mediated post-transcriptional gene silencing
Child terms with annotated genes: positive regulation of miRNA-mediated gene silencing (2)
Aspect: biological process
Evidence codes: IDA direct assay

Genes annotated directly (2):
- aub (aubergine): involved in, IDA PMID:19959991
- tud (tudor): involved in, IDA PMID:19959991

Complexes and other annotated entities (1):
- aubergine-tudor complex: involved in, IDA PMID:19959991

Further genes annotated to more specific terms (2):
Mov10, Rox8
